Organism: Homo sapiens
Source: Harmonizome dataset HMDB Metabolites of Enzymes
Set type: metabolite
Association: protein-metabolite associations by manual literature curation
Measurement: association by literature curation

Genes (34):
APOA1, APOA4, APOA5, APOB, APOC3, APOE, CD36, CEL, CES1, CETP, CPT1A, CPT1B, CPT2, DGAT1, DGAT2, LIPA, LIPC, LIPE, LIPF, LIPG, LPL, MGLL, MOGAT1, MOGAT2, MOGAT3,
MTTP, P4HB, PLB1, PNLIP, PNLIPRP1, PNLIPRP2, PNPLA3, PNPLA4, SLC27A1

Set: TG(20:2n6/16:0/18:4(6Z,9Z,12Z,15Z))
Link: http://www.hmdb.ca/metabolites/HMDB53297
